Phenotype: increased hindbrain size
Species: Mus musculus
Database: Mouse Genome Informatics, Mammalian Phenotype annotations of single-gene genotypes
Description: greater than average size of the part of the brain developed from the posterior of the three primary brain vesicles of the embryonic neural tube from which the metencephalon and myelencephalon are derived
Identifier: MP:0012265
Synonyms: enlarged hindbrain; enlarged rhombencephalon; expanded hindbrain; expanded rhombencephalon; increased rhombencephalon size
Parent terms: is a abnormal hindbrain size

Genes whose perturbation gives this phenotype (3):
- Dennd1a (DENN domain containing 1A): Dennd1a<em1Jgfu>/Dennd1a<em1Jgfu> PMID:30884041
- Kdm2b (lysine (K)-specific demethylase 2B): Kdm2b<tm1Nobu>/Kdm2b<tm1Nobu> PMID:21220025
- Hif1a (hypoxia inducible factor 1, alpha subunit): Hif1a<tm1Jhu>/Hif1a<tm1Jhu> PMID:9436976
